# PMC9385964-Table2.docx-0-ALK ALK

Organism: Homo sapiens
Source: Enrichr library Rummagene kinases
Set type: gene sets mined from supplementary tables of open-access papers
Resource: https://rummagene.com/

Genes (15):
- BCOR (BCL6 corepressor)
- CDKN2A (cyclin dependent kinase inhibitor 2A)
- CDKN2B (cyclin dependent kinase inhibitor 2B)
- DNMT3A (DNA methyltransferase 3 alpha)
- FGF4 (fibroblast growth factor 4)
- GNAQ (G protein subunit alpha q)
- IDH1 (isocitrate dehydrogenase (NADP(+)) 1)
- MAP2K1 (mitogen-activated protein kinase kinase 1)
- MSH6 (mutS homolog 6)
- NR3C1 (nuclear receptor subfamily 3 group C member 1)
- PIK3R1 (phosphoinositide-3-kinase regulatory subunit 1)
- RAF1 (Raf-1 proto-oncogene, serine/threonine kinase)
- SMAD4 (SMAD family member 4)
- TP53 (tumor protein p53)
- VHL (von Hippel-Lindau tumor suppressor)

Study: PMC9385964
